GO0048304 positive regulation of isotype switching to igg isotypes
Homo sapiens, miEAA, miRWalk GO mature

microRNAs (11):
hsa-miR-26b-5p, hsa-miR-409-3p, hsa-miR-16-5p, hsa-miR-29b-3p, hsa-miR-15a-5p, hsa-miR-335-5p, hsa-miR-15b-5p, hsa-miR-486-5p, hsa-miR-224-5p, hsa-miR-181c-5p, hsa-miR-484
